tetrahydrofolate biosynthetic process
Candida tropicalis MYA-3404, Gene Ontology annotations

The chemical reactions and pathways resulting in the formation of tetrahydrofolate, 5,6,7,8-tetrahydrofolic acid, a folate derivative bearing additional hydrogens on the pterin group.

Identifier: GO:0046654
Synonyms: tetrahydrofolate anabolism; tetrahydrofolate biosynthesis; tetrahydrofolate formation; tetrahydrofolate synthesis
Parent terms: is a folic acid-containing compound biosynthetic process; is a tetrahydrofolate metabolic process
Aspect: biological process
Evidence codes: IEA electronic annotation

Genes annotated directly (2):
- CTRG_06075 (GTP cyclohydrolase I): acts upstream of or within, IEA
- FOL1 (trifunctional dihydropteroate synthetase/dihydrohydroxymethylpterin pyrophosphokinase/dihydroneopterin aldolase): acts upstream of or within, IEA
